Organism: Mus musculus
Source: Gene Ontology annotations
Aspect: cellular component
Evidence codes: IBA biological aspect of ancestor; IDA direct assay; IEA electronic annotation; IMP mutant phenotype; ISO sequence orthology; ISS sequence or structural similarity

Genes annotated directly (25):
- Trpm8 (transient receptor potential cation channel, subfamily M, member 8): located in, ISO; IEA
- Trabd2b (TraB domain containing 2B): located in, ISS; IEA; ISO
- Myo1a (myosin IA): located in, IDA (part of intestinal villus) PMID:20089841
- Gdpd5 (glycerophosphodiester phosphodiesterase domain containing 5): is active in, IMP PMID:33731436; IEA; ISO
- Cntnap2 (contactin associated protein-like 2): is active in, IDA PMID:25707359
- Reck (reversion-inducing-cysteine-rich protein with kazal motifs): is active in, IMP PMID:33731436
- Tlr2 (toll-like receptor 2): is active in, ISO
- Stim1 (stromal interaction molecule 1): located in, ISS; ISO
- Taok3 (TAO kinase 3): located in, ISS; IEA; ISO
- Dag1 (dystroglycan 1): located in, ISO; IEA
- Lypd4 (Ly6/Plaur domain containing 4): is active in, IBA
- Kcnd2 (potassium voltage-gated channel, Shal-related family, member 2): located in, ISS; ISO
- Flot1 (flotillin 1): located in, IDA PMID:24046456
- Cav2 (caveolin 2): located in, IEA; ISO; ISS PMID:15569306
- Adcy8 (adenylate cyclase 8): located in, ISS; ISO
- Tlr1 (toll-like receptor 1): is active in, IEA; ISO
- Tex101 (testis expressed gene 101): is active in, IBA
- Cd177 (CD177 antigen): is active in, IBA | located in, ISO
- Cdh2 (cadherin 2): located in, IDA PMID:24046456
- Orai1 (ORAI calcium release-activated calcium modulator 1): located in, ISS; IEA; ISO
- Mal (myelin and lymphocyte protein, T cell differentiation protein): is active in, IMP PMID:15337780
- Calhm1 (calcium homeostasis modulator 1): located in, IDA PMID:28734079
- Lrp4 (low density lipoprotein receptor-related protein 4): located in, ISS; ISO; IEA
- Tnfrsf10b (tumor necrosis factor receptor superfamily, member 10b): is active in, ISO
- Has2 (hyaluronan synthase 2): located in, IDA PMID:22383528

Genes annotated directly: located in, IEA; ISO (8):
Prkaca, Ms4a1, Add2, Trem2, Ezr, Prkar1a, Skap1, Lcp2

Genes annotated directly: located in, ISO (18):
Itgb2 Selplg Prtn3 Ptpn11 Chrna7 Ms4a4a Cd8a Itgam Lypd10 Slc5a7 Chrnb2 Prkar2a Cr1l Myo1d Chrna3 Itgb2l Lypd11 Slc6a14

Further genes annotated to more specific terms (102):
- Tgfbr1 (transforming growth factor, beta receptor I)
- Scarb1 (scavenger receptor class B, member 1)
- Hk1 (hexokinase 1)
- Rangrf (RAN guanine nucleotide release factor)
- Drd1 (dopamine receptor D1)
- Ldlr (low density lipoprotein receptor)
- Cbl (Cbl proto-oncogene)
- Atp1b3 (ATPase, Na+/K+ transporting, beta 3 polypeptide)
- Hsp90aa1 (heat shock protein 90, alpha (cytosolic), class A member 1)
- Mapk1 (mitogen-activated protein kinase 1)
- Spred1 (sprouty protein with EVH-1 domain 1, related sequence)
- Atp1a2 (ATPase, Na+/K+ transporting, alpha 2 polypeptide)
- Plpp1 (phospholipid phosphatase 1)
- Ctnnd1 (catenin delta 1)
- P2ry12 (purinergic receptor P2Y, G-protein coupled 12)
- Insr (insulin receptor)
- Cav1 (caveolin 1, caveolae protein)
- Pld2 (phospholipase D2)
- Bmpr2 (bone morphogenetic protein receptor type 2)
- Pacsin2 (protein kinase C and casein kinase substrate in neurons 2)
- Lrp8 (low density lipoprotein receptor-related protein 8, apolipoprotein e receptor)
- Hck (Hck proto-oncogene, Src family tyrosine kinase)
- Erbb4 (erb-b2 receptor tyrosine kinase 4)
- Atp1a1 (ATPase, Na+/K+ transporting, alpha 1 polypeptide)
- Myof (myoferlin)
- Tfpi (tissue factor pathway inhibitor)
- Cav3 (caveolin 3)
- Cacna1c (calcium channel, voltage-dependent, L type, alpha 1C subunit)
- Mlc1 (megalencephalic leukoencephalopathy with subcortical cysts 1 homolog (human))
- Dlc1 (deleted in liver cancer 1)
- Vdr (vitamin D (1,25-dihydroxyvitamin D3) receptor)
- Adcyap1r1 (adenylate cyclase activating polypeptide 1 receptor 1)
- Jak2 (Janus kinase 2)
- Coro1c (coronin, actin binding protein 1C)
- Ctnnb1 (catenin beta 1)
- Slc22a6 (solute carrier family 22 (organic anion transporter), member 6)
- Ptch1 (patched 1)
- Plvap (plasmalemma vesicle associated protein)
- Akap6 (A kinase anchor protein 6)
- Smo (smoothened, frizzled class receptor)
- Fasl (Fas ligand)
- Tgfbr2 (transforming growth factor, beta receptor II)
- Cacna1h (calcium channel, voltage-dependent, T type, alpha 1H subunit)
- Sele (selectin, endothelial cell)
- Hdac6 (histone deacetylase 6)
- Irs1 (insulin receptor substrate 1)
- Kcnma1 (potassium large conductance calcium-activated channel, subfamily M, alpha member 1)
- Igf1r (insulin-like growth factor I receptor)
- Ptgs2 (prostaglandin-endoperoxide synthase 2)
- Kif18a (kinesin family member 18A)
- Slc27a1 (solute carrier family 27 (fatty acid transporter), member 1)
- Fxyd1 (FXYD domain-containing ion transport regulator 1)
- Cavin4 (caveolae associated 4)
- Htr2a (5-hydroxytryptamine (serotonin) receptor 2A)
- Ctnna1 (catenin alpha 1)
- Flot2 (flotillin 2)
- Aqp1 (aquaporin 1)
- Adtrp (androgen dependent TFPI regulating protein)
- Slc2a3 (solute carrier family 2 (facilitated glucose transporter), member 3)
- Trpc4 (transient receptor potential cation channel, subfamily C, member 4)
- Atp1b1 (ATPase, Na+/K+ transporting, beta 1 polypeptide)
- Nos1ap (nitric oxide synthase 1 (neuronal) adaptor protein)
- Ctsb (cathepsin B)
- Smpd2 (sphingomyelin phosphodiesterase 2, neutral)
- Lrrk2 (leucine-rich repeat kinase 2)
- Entpd1 (ectonucleoside triphosphate diphosphohydrolase 1)
- Efna5 (ephrin A5)
- Kcnd3 (potassium voltage-gated channel, Shal-related family, member 3)
- Lrp6 (low density lipoprotein receptor-related protein 6)
- Cln3 (CLN3 lysosomal/endosomal transmembrane protein, battenin)
- Nos3 (nitric oxide synthase 3, endothelial cell)
- Scn5a (sodium channel, voltage-gated, type V, alpha)
- Neu3 (neuraminidase 3)
- Tsc2 (TSC complex subunit 2)
- Adrb2 (adrenergic receptor, beta 2)
- Slc2a1 (solute carrier family 2 (facilitated glucose transporter), member 1)
- Cavin3 (caveolae associated 3)
- Cavin2 (caveolae associated 2)
- Adra1a (adrenergic receptor, alpha 1a)
- Ptgis (prostaglandin I2 (prostacyclin) synthase)
- Cavin1 (caveolae associated 1)
- Bmpr1a (bone morphogenetic protein receptor, type 1A)
- Cdh1 (cadherin 1)
- Sorbs1 (sorbin and SH3 domain containing 1)
- Popdc1 (popeye domain cAMP effector 1)
- Gask1a (golgi associated kinase 1A)
- F2r (coagulation factor II thrombin receptor)
- Slc6a3 (solute carrier family 6 (neurotransmitter transporter, dopamine), member 3)
- Src (src proto-oncogene, non-receptor tyrosine kinase)
- Cd36 (CD36 molecule)
- Lipe (lipase E, hormone sensitive type)
- Cdh13 (cadherin 13)
- Grk2 (G protein-coupled receptor kinase 2)
- Adra1b (adrenergic receptor, alpha 1b)
- Plpp2 (phospholipid phosphatase 2)
- Mapk3 (mitogen-activated protein kinase 3)
- Ehd2 (EH-domain containing 2)
- Gnaq (guanine nucleotide binding protein, alpha q polypeptide)
- Asah2 (N-acylsphingosine amidohydrolase 2)
- Nos1 (nitric oxide synthase 1, neuronal)
- Hmox1 (heme oxygenase 1)
- Cdh15 (cadherin 15)

GO term: plasma membrane raft
A membrane raft that is part of the plasma membrane.
Identifier: GO:0044853
Parent terms: is a membrane raft; is a plasma membrane region
Child terms with annotated genes: caveola (106)
